Organism: Saccharomyces cerevisiae S288C
Source: Alliance of Genome Resources disease annotations
Evidence codes: IEA electronic annotation

Associated genes (1):
- LRG1 (GTPase-activating protein LRG1): implicated via orthology, IEA based on CSRP3 (Hsa), Csrp3 (Mmu)

Disease: dilated cardiomyopathy 1M
A dilated cardiomyopathy that has material basis in mutation in the CSRP3 gene on chromosome 11p15.
Identifier: DOID:0110449
Synonyms: CMD1M
Parent terms: is a monogenic disease; is a dilated cardiomyopathy
